Gene group: Rho associated coiled-coil containing protein kinase family (ROCK)
Species: Homo sapiens
Database: HGNC gene groups
Description: Rho associated coiled-coil kinases (ROCKs) are effectors of Rho family of small GTPases. ROCKs have multiple functions that include regulation of cellular contraction and polarity, adhesion, motility, proliferation, apoptosis, differentiation, maturation and remodeling of the extracellular matrix (ECM). ROCKs have an N-terminal kinase domain, a coiled-coiled region, Rho-binding domain, a pleckstrin homology domain and a cysteine-rich domain at the C-terminal. References: PMID:28188861.
Identifier: HGNC group 3491
Parent terms: subgroup of DMPK kinase family

Members (2):
- ROCK1 (Rho associated coiled-coil containing protein kinase 1)
- ROCK2 (Rho associated coiled-coil containing protein kinase 2)
